Organism: Homo sapiens
Source: Harmonizome dataset HMDB Metabolites of Enzymes
Set type: metabolite
Association: protein-metabolite associations by manual literature curation
Measurement: association by literature curation

Genes (34):
MOGAT2, LIPE, CPT1B, PNPLA4, MOGAT1, LIPC, CEL, CD36, MTTP, CETP, MGLL, PLB1, PNLIPRP2, P4HB, DGAT2, LIPG, PNPLA3, SLC27A1, CPT1A, DGAT1, APOA1, LIPA, PNLIPRP1, APOC3, APOE,
LIPF, PNLIP, APOA5, MOGAT3, CES1, CPT2, APOA4, APOB, LPL

Gene list: TG(14:0/16:0/20:3n6)
Link: http://www.hmdb.ca/metabolites/HMDB42139
